# creatine biosynthetic process (GO:0006601)

Organism: Homo sapiens
Source: miEAA, GO Annotations indirect mature

microRNAs (49):
hsa-miR-3926, hsa-miR-548z, hsa-miR-4768-5p, hsa-miR-6833-3p, hsa-miR-548aj-3p, hsa-miR-548d-3p, hsa-miR-297, hsa-let-7b-5p, hsa-let-7f-5p, hsa-miR-548bb-3p, hsa-let-7d-5p, hsa-miR-548ah-3p, hsa-miR-192-5p, hsa-miR-4263, hsa-miR-8069, hsa-miR-548h-3p, hsa-let-7a-5p, hsa-miR-1264, hsa-miR-3927-3p, hsa-miR-4500, hsa-miR-4257, hsa-miR-6873-3p, hsa-miR-548x-3p, hsa-miR-548am-3p, hsa-miR-3184-3p,
hsa-miR-6830-3p, hsa-let-7i-5p, hsa-miR-548s, hsa-miR-567, hsa-miR-548ac, hsa-miR-6845-3p, hsa-miR-6831-5p, hsa-miR-4480, hsa-miR-126-5p, hsa-miR-4458, hsa-miR-548j-3p, hsa-let-7e-5p, hsa-miR-4727-3p, hsa-miR-548ae-3p, hsa-miR-155-5p, hsa-miR-215-5p, hsa-miR-98-5p, hsa-miR-6809-3p, hsa-let-7g-5p, hsa-miR-944, hsa-let-7c-5p, hsa-miR-548aq-3p, hsa-miR-4460, hsa-miR-3677-5p
